Phenotype: Urethrovaginal fistula
Species: Homo sapiens
Database: Human Phenotype Ontology gene annotations
Description: The presence of a fistula between the vagina and the urethra.
Identifier: HP:0008716
Synonyms: Urethrovaginal fistulae
Parent terms: is a Vaginal fistula; is a Urethral fistula

Genes with this phenotype in their diseases (6):
- DYNC2I1 (dynein 2 intermediate chain 1): Short rib-polydactyly syndrome, Verma-Naumoff type (ORPHA:93271, frequent)
- DYNC2H1 (dynein cytoplasmic 2 heavy chain 1): Short rib-polydactyly syndrome, Verma-Naumoff type (ORPHA:93271, frequent)
- WDR35 (WD repeat domain 35): Short rib-polydactyly syndrome, Verma-Naumoff type (ORPHA:93271, frequent)
- IFT80 (intraflagellar transport 80): Short rib-polydactyly syndrome, Verma-Naumoff type (ORPHA:93271, frequent)
- DYNC2I2 (dynein 2 intermediate chain 2): Short rib-polydactyly syndrome, Verma-Naumoff type (ORPHA:93271, frequent)
- UBR1 (ubiquitin protein ligase E3 component n-recognin 1): Johanson-Blizzard syndrome (OMIM:243800)
